Organism: Homo sapiens
Source: Enrichr library Rare Diseases GeneRIF Gene Lists
Set type: genes associated with a disease
Resource: https://www.ncbi.nlm.nih.gov/gene/about-generif

Genes (36):
SOX2, BMP4, NIPAL4, SIX6, KRT3, NR2E1, MPPED2, CRYBA4, ABCB6, WT1, LRP6, CD36, TYR, SLC27A4, FOXD3, SIX3, FOXE1, VSX2, CYP1B1, KRT12, FOXE3, RAX, TRIM44, FOXC1, ACTA2,
BDNF, GDF6, ITPR1, SLC38A8, TGM1, SLC27A1, PAX6, PRRG4, LGR4, OTX2, PCSK1

Set: Aniridia
